Organism: Homo sapiens
Source: Gene Ontology annotations
Aspect: cellular component
Evidence codes: IBA biological aspect of ancestor; IEA electronic annotation; IPI physical interaction; TAS traceable author statement

Genes annotated directly (5):
- PHKA1: part of, IPI PMID:38548794; IBA
- PHKA2: part of, TAS PMID:7549948; IBA; IEA
- PHKB: part of, IPI PMID:38548794; IBA; IEA
- PHKG2: part of, TAS PMID:10487978; IEA; IBA
- PHKG1: part of, IPI PMID:38548794; IEA; IBA

GO term: phosphorylase kinase complex
An enzyme complex that catalyzes the phosphorylation of phosphorylase b to form phosphorylase a.
Identifier: GO:0005964
Parent terms: is a serine/threonine protein kinase complex; part of cytoplasm
